Gene set: PMC11948025-ADVS-12-2416484-s001.pdf-118-GATA4_GATA4
Species: Homo sapiens
Database: Harmonizome dataset Rummagene Transcription Factor Associations 2026
Study: PMC11948025
Set type: transcription factor
Association: gene-transcription factor associations from automated text-mining of biomedical literature
Measurement: association by text-mining

Genes (46):
- ANK1 (ankyrin 1)
- BCO1 (beta-carotene oxygenase 1)
- C11orf86 (chromosome 11 open reading frame 86)
- CDHR3 (cadherin related family member 3)
- CRYM (crystallin mu)
- CSAG1 (chondrosarcoma associated gene 1)
- CTH (cystathionine gamma-lyase)
- CX3CL1 (C-X3-C motif chemokine ligand 1)
- CXCL8 (C-X-C motif chemokine ligand 8)
- CYP2W1 (cytochrome P450 family 2 subfamily W member 1)
- ELAPOR1 (endosome-lysosome associated apoptosis and autophagy regulator 1)
- EPSTI1 (epithelial stromal interaction 1)
- FXYD2 (FXYD domain containing ion transport regulator 2)
- GUCY1B1 (guanylate cyclase 1 soluble subunit beta 1)
- H2BC17 (H2B clustered histone 17)
- H4C8 (H4 clustered histone 8)
- HOGA1 (4-hydroxy-2-oxoglutarate aldolase 1)
- IFI27 (interferon alpha inducible protein 27)
- IL17D (interleukin 17D)
- IL2RG (interleukin 2 receptor subunit gamma)
- JPH1 (junctophilin 1)
- KLF8 (KLF transcription factor 8)
- LPAR1 (lysophosphatidic acid receptor 1)
- MARVELD1 (MARVEL domain containing 1)
- MYO5B (myosin VB)
- MYZAP (myocardial zonula adherens protein)
- NHEJ1 (non-homologous end joining factor 1)
- OR2B6 (olfactory receptor family 2 subfamily B member 6)
- PCDHB7 (protocadherin beta 7)
- PRSS33 (serine protease 33)
- PTPRB (protein tyrosine phosphatase receptor type B)
- PTPRR (protein tyrosine phosphatase receptor type R)
- SERPING1 (serpin family G member 1)
- SLC38A4 (solute carrier family 38 member 4)
- SLITRK5 (SLIT and NTRK like family member 5)
- SPATA13 (spermatogenesis associated 13)
- STUM (stum, mechanosensory transduction mediator homolog)
- SYT12 (synaptotagmin 12)
- THSD7A (thrombospondin type 1 domain containing 7A)
- TMEM178B (transmembrane protein 178B)
- TNC (tenascin C)
- TRIB3 (tribbles pseudokinase 3)
- TRIM6 (tripartite motif containing 6)
- UAP1L1 (UDP-N-acetylglucosamine pyrophosphorylase 1 like 1)
- VWA5A (von Willebrand factor A domain containing 5A)
- ZNF521 (zinc finger protein 521)
